Retrochiasmatic area
Mus musculus, Enrichr library Allen Brain Atlas

Set type: genes expressed above or below the brain average in a brain structure
Resource: http://www.brain-map.org/

Up-regulated or higher (301):
Aadac Abcb4 Accs Acp2 Actl7b Adam28 Adam30 Adamts18 Adcyap1 Aga Aimp2 Akr1b10 Alkbh8 Alpk3 Alppl2 Angpt1 Ap4m1 Ar Arg1 Arl6 Arl5b Arr3 Art4 Asb9 Atg10
Atoh1 Avp Bbs10 Bcl2l10 Bet1 Bloc1s1 Brd3 Btbd16 Btn1a1 C11ORF85 C19ORF47 C1galt1 C8ORF37 C9ORF152 Camp Casp8 Castor1 Cav1 Ccn4 Ccnb1 Cct6b Cd320 Cdc42ep5 Cdk20 Cebpa
Ces4a Cfd Chtf18 Cinp Clcc1 Cldn22 Cldn7 Clec11a Cln3 Cmtm8 Cnih2 Cnn2 Cpa1 Crabp1 Crabp2 Crem Crygs Cst11 Cul7 Cxcl13 Cyp1a1 Cyp26a1 Daam1 Dapk2 Dcxr
Ddx31 Degs2 Dmrtb1 Dnase2a Dppa4 Drc10 Duoxa1 E2f2 Ears2 Efhd1 Efna2 Emp3 Eps8l1 Erp29 Esyt3 F2 F3 Fastkd5 Fbxo32 Fcrla Foxl1 Ftcd G6pc1 Gal Galnt1
Gdf9 Gemin4 Gjd4 Glod5 Golga5 Golph3l Grap2 Ngb Hand1 Hck Hdc Hemgn Hes7 HIST1H2BI Hnf4a Hoxb6 Hoxd10 Hpdl Hsd3b7 Htr3b Hyal1 Hycc1 Ido2 Ifit1bl2 Ifitm3
Igbp1 Igfbp1 Ikzf1 Il13ra1 Il20 Il27ra Il4 Ildr1 Immp2l Impa2 Insl5 Irf1 Islr Kcne4 Kiss1r Klk10 Kmo Kprp Krcc1 Lad1 Lman1l Lrr1 Lrrc40 Lrrc42 Ltf
Ly86 Lyl1 Lypd4 Macrod1 Mageb16 Magel2 Map3k15 Mapkap1 Marco Marveld3 Masp2 Meig1 Mettl22 Mfsd6l Mgam Mlana Mlc1 Mmp3 Mogat1 Mogat2 Mpo Mpzl2 Mrpl32 Mtmr10 Muc13
Myl12b Mypn N4bp2l1 Naa30 Nab2 Naga Nfkbid Nipsnap3a Nlrx1 Nol3 Notum Nr5a1 Nsun4 Nudcd2 Nupr1 Odad4 Or4b1 Or4k1 Or56a4 Oxt P2rx2 Pacrgl Panx3 Parvg Pcdhb2
Pdik1l Pecr Peg10 Per2 Pgr Pkd1l1 Pla2r1 Plek2 Plpp2 Plscr1 Pnck Pold4 Poldip3 Pomc Prkcsh Prpsap1 Prr5 Pwp1 Pxk Qrfp Rabl3 Rbmx2 Rcbtb2 Recql5 Reg3g
Rgs3 Rhbg Rin2 Rlbp1 Rnf139 Rpl3l Rpp21 Rsu1 Rtl3 Rusc1 Sass6 Scamp4 Scara5 Sectm1b Sell SERPINA1 Sft2d2 Sgpp1 Shq1 Skic3 Slain2 Slamf1 Slc13a1 Slc14a2 Slc16a10
Slc17a2 Slc22a13 Slc47a1 Slc4a1 Slc5a11 Slc5a2 Slc67a1 Smtn Smtnl2 Spink5 Spint1 Spmap2 Spz1 Srpx Sult1b1 Taf12 Tap1 Tbc1d10c Tbrg4 Tex22 Tex28 Thap1 Thsd1 Tmem128 Tmem176a
Tmem190 Tmem89 Tmprss11a Tmprss11d Tril Trim28 Trmt11 Trpm1 Ttc24 Tubal3 Ube2q2 Ube2t UGT2B10 Umod Unc119 Vma22 Vps11 Vps13c Wdr55 Wdr72 Wfdc9 Zbtb5 Zfp128 Zfp551 ZNF408
Zscan10

Down-regulated or lower (300):
Abcf2 Abcg1 Acaca Acot13 Acsl3 Agtpbp1 Akap6 Akr1e1 Apol8 Arhgef11 Arhgef3 Arid4b Arnt Asap1 Asb13 Asxl1 Asxl2 Atg16l1 Atg3 Atg4b Atp13a1 Atp5f1a Atp5f1d Atp5mg Atp5mk
Atp6ap2 Atp6v1g1 Atp6v1g2 Bckdhb Bltp1 Bms1 Btbd9 Bud13 C11ORF87 C11ORF95 C18ORF32 C19ORF10 C1ORF131 C1ORF27 C5ORF34 Cacng7 Cadm3 Cadm4 Cadps Ccdc27 Ccdc43 Ccdc85b Cd2bp2 CDK11A Cdk16
Cdk5 Cep164 Cisd1 Ckap5 Clasp1 Cltc Cog4 Cox5a Cramp1 Dazap2 Dcaf11 Ddx18 Dhx36 Dmxl2 Dnaaf10 Dnajb13 Dnajb14 Dock9 Dph1 Dvl3 Dync1li2 Eapp Eef1akmt1 Efr3a Elmo1
Elp1 Epha8 Ercc1 Exoc3l Fam8a1 Ferd3l fh Fiz1 Flt4 Fn3k Fndc4 Frmpd4 Fut2 Fxr1 Fyttd1 Gdi2 Ggnbp2 Gigyf1 Glrb Gls2 Glt1d1 Gpr158 Grb14 H1f0 Herc2
Higd2a Hilpda Hint3 Hnrnpl Ibsp Igf1r Inpp5d Inpp5j Ip6k1 Ipo7 Iqcb1 Irag2 Jmjd6 Kansl2 Kcna1 Kcna2 Kcnc3 Kctd10 Kdm1a Kdm3b KIAA0586 KIAA1217 KIAA1279 KIAA1522 Kif3c
Klhl11 Klhl4 Kpna2 Large1 Lmbrd2 LOC101928220 Ltb Max Mbd3 Lpcat4 Mcoln1 Meaf6 Mgat3 Mllt6 Mmp10 Mme Mob4 Mrfap1 Mrpl13 Mrs2 Myh10 Myom1 Napg Ncapd3 Nceh1
Ndrg4 Ndufa10 Ndufb2 Ndufs1 Ndufv1 Nhlrc1 Nme2 Nmnat2 Nrk Nsmce2 Nudt19 Ogfod2 Ola1 Opa1 Or8d4 Otop2 Pcdhga2 Pcsk7 Pdgfra Pdhx Pdrg1 Pds5a Pdss2 Pebp1 Pgk1
Phb1 Pip4k2c Pitrm1 Plekha5 Plekhm2 Plpbp Pmpca Pnpt1 Polg Polr2f Pomp Popdc3 Ppp1r1b Ppp1r3a Ppp2r2d Prdm2 Preb Prepl Prkca Prrt3 Prss36 Psmc1 Psme4 Ptpn9 Purg
Pygo1 Pygo2 R3hdm2 Rab4a Rabep1 Rapgef2 Rapgef4 Reep1 Rgs7bp Rhot1 Rnf34 Robo3 Rpgrip1 RPS4Y1 S1pr1 Sack1d Sacm1l Safb2 Sbds Serpinb6a Sf3b4 Sf3b5 Sft2d1 Sgcb Sgpl1
Slc22a23 Slc2a6 Slc35d3 Slc45a4 Slc6a8 Smarcal1 Smc2 Smchd1 Snapc3 Srm Srsf4 Srxn1 St13 St3gal5 Stk35 Strbp Stxbp4 Sugt1 Surf1 Syt7 Tank Tbc1d2b Tfap4 Tff1 Timm10
Timm23 Tk2 Tlk1 TMEM110-MUSTN1 Tmem126a Tmem14a Tmem165 Tmem25 Tmem63b Tmem69 Tmem98 Tnk2 Tpi1 Tpr Trak1 Trappc8 Trim35 Trnp1 Ttc19 Ttc9 Tufm Tulp1 Ube2m Usp28 Uspl1
Vapa Vax2 Virma Vps25 Vwc2l Wars1 Wdr17 Wdtc1 Xrn2 Ypel4 Ywhag Zbtb17 Zc3hav1l Zfp462 Zfp609 Zfp629 Zfp639 Zfp652 Zfp91 Zkscan3 Zkscan6 Zmynd19 ZNF398 ZNF606 Zranb1
